PMC7825356-8844261.f3.docx-247-NR1D2 NR1D2
Homo sapiens, Enrichr library Rummagene transcription factors

Study: PMC7825356
Set type: gene sets mined from supplementary tables of open-access papers
Resource: https://rummagene.com/

Genes (51):
SLC22A14, TOP2B, CNOT10, STT3B, CTDSPL, GLB1, SCN5A, EXOG, NGLY1, CMC1, PLCD1, SLC22A13, MLH1, TRIM71, FBXL2, TGFBR2, CRTAP, ARPP21, AZI2, SLC4A7, CCR4, RARB, SUSD5, STAC, SCN11A,
DCLK3, CMTM7, ITGA9, OXSR1, EOMES, EPM2AIP1, PDCD6IP, RBMS3, LRRFIP2, ACVR2B, UBP1, VILL, ZCWPW2, DYNC1LI1, XYLB, TRANK1, NEK10, GOLGA4, WDR48, THRB, MYD88, LRRC3B, OSBPL10, DLEC1, SCN10A,
CLASP2
